Set: podosome
Species: Homo sapiens
Database: Harmonizome dataset COMPARTMENTS Text-mining Protein Localization Evidence Scores
Description: An actin-rich adhesion structure characterized by formation upon cell substrate contact and localization at the substrate-attached part of the cell, contain an F-actin-rich core surrounded by a ring structure containing proteins such as vinculin and talin, and have a diameter of 0.5 mm. (Gene Ontology, GO_0002102)
Set type: cellular component
Association: protein-cellular component associations from automated text-mining of biomedical literature
Measurement: association by text-mining

Genes (162):
CTTN, SRC, WAS, SH3PXD2B, SH3PXD2A, VCL, PXN, AFAP1, RHOU, CDC42, HCK, GSN, PTPRE, PALLD, LPXN, SVIL, ASAP1, CALD1, RHOF, AFAP1L1, CD302, CBL, FSCN1, FN1, PSTPIP1,
FGD6, GIT1, SEBOX, AFAP1L2, SPP1, ARPC3, WASL, ZYX, FNBP1, CCL19, PTPN12, AKT1, PLS1, FARP2, PSTPIP2, RAC3, RAC1, BCAR1, ARHGAP35, SH3GL1, ARHGEF5, MMP9, TAGLN, CLCN7, CSF1,
FERMT3, NECTIN3, MMP14, CTSK, RHOBTB1, ASAP3, GRB2, OCSTAMP, HDAC6, VASP, ARHGAP18, CCL21, STARD13, DOCK5, MMP2, ARHGAP1, FLNA, NCK1, AKAP12, CSK, DCSTAMP, CSF1R, ARAP3, CCR7, MIR4315-2,
MIR4315-1, DNM2, KIF9, SPATA13, NET1, LPAR3, TCIRG1, KCNN3, ATP6V0D2, AMOTL2, ASB2, IRAG1, OSBPL3, TLN1, NEXN, ACP3, GCSAM, EPS8, DIAPH3, ACTR2, TRIP10, CNN3, MIR31, WIPF3, RHOB,
ARHGAP26, BAIAP2, KIRREL3, BIN2, RRAS, ARF6, TPM1, TLN2, LPAR1, CD44, KIF1C, TRPM7, ADAM19, HCLS1, MMP25, CRK, ARHGEF6, FGD1, NFATC1, VCAN, ARHGAP5, PFN1, PTPN11, GAB1, AMPH,
FMNL1, CXCL12, LGALS7B, SLC4A2, GRK2, EXT2, PTPRD, GIT2, PACSIN2, PTK2B, CDKN2A, ACTB, GDI1, DBNL, CIB1, ITGAL, APBB1IP, CALCA, INPP5B, WDR1, GDF2, ILK, PLEK, PTPRA, TNFSF11,
SWAP70, MYO9B, DCT, MIR145, AMBN, STK25, ADAM15, CYFIP2, FLII, PDGFRB, LSP1, PTS
